ZFP42 (ZFP42 zinc finger protein)
Homo sapiens, ChEA3 tissue library, hematopoietic

Content: genes co-expressed with the factor in samples of this tissue

Co-expressed genes (300):
SYNPO2L TACC2 HAMP DRAXIN MOBP ZNF556 CA5A YWHAQP5 TCF23 MYH7B DENND2A CHST6 PRKN HAP1 PROSER3 RBFOX3 SCRG1 LGI1 FBXO48 RIMS2 SCIN CYP3A43 GHR ZFR2 TSLIG3C
COLEC12 ZNF382 SAMD5 MOGAT3 DISP2 ZBTB8A NPFFR1 SSTR2 PDE4C IYD PLPP2 AC110926.4 SLC28A2 RBM22P2 SLC7A14 GGT6 KCNH6 GLB1L3 TSPAN10 SLC1A6 CFAP74 MYO15A DENND2C MDS2 ADAM29
SCN3B DACT3 FER1L5 KIF6 POPDC1 RP1-34L19.1 ZNF843 TRIM73 USHBP1 P2RX5-TAX1BP3 SULT2A1 AP4S1 PCDHB1 PRR27 TMEM191C MSANTD1 ARPIN TLCD2 TYRO3 ITIH5 SH2D3A RNF207 MARVELD3 RP11-382D8.5 IL17RD
SLC25A16 SULT1C2 STRA6 KCTD19 CABP4 SLC47A1 STMND1 AC073065.3 RP11-15G8.1 PPP5D1P CATSPERB LINC03042 HMGB1P8 CYP2B7P ZBTB8B KCNE4 ACBD7 A1BG CTRC RP11-617J18.1 SLC30A2 BMPR1A ONECUT3 GALR1 PLA2G4C
RP11-229P13.2 SPATA6L SLC52A1 PIGR ZNF793 LYPD5 CTB-167G5.6 HES2 ZNF519 TFAP4 KCNJ5 MIR9-1HG CCDC27 RP11-310N16.1 SPATA17 LASP1NB KSR2 FER1L4 SLC1A2 SLC29A4 AC016712.1 KLHL27 IQANK1 PKD1L2 MAPT
KLC3 AC063976.7 FAM227A HCAR1 SPIRE2 RPP14 RP11-455G16.1 LRRC74B GSG1 MTFMT COL27A1 SLC24A2 PLXDC1 CX3CL1 ATCAY CCDC40 SOX13 FBXO27 TMEM130 ADAMTS4 HERC2P8 TIAM2 CACNA1A PNMA2 MYCBPAP
SEC14L6 HMGB1P39 OPA3 TNNT2 FGFR2 RP11-307A17.2 GTF2IRD2 NUGGC CFAP221 AP005901.1 PSPN HERC2P5 NR1I3 ZNF114 CYP4F8 ADGRG2 GJC1 FBLIM1 ZNF713 ARHGAP28 PRELP ACOXL FRMPD1 ADGRF1 PDP2
CCNB3P1 CDKL5 FGD5P1 GPLD1 ATP6V0D2 RERG RP13-130D24.1 SBSPON RP11-804M7.1 GP2 GREB1 TERB1 ASB18 APBA3 FARP1 RIPPLY3 ZNF716 PRSS27 WTIP CA6 PCDHGA8 MGAT4C RILPL1 DNAL1 CCR4
TRIM16L CATSPERG BEND2 RP11-286N22.8 C3orf70 C4orf36 SLITRK2 GTF2IRD1 ZYG11A ZNF554 ZNF771 ARHGEF4 EYS MOCS3 FITM2 RP11-231P20.2 TNFRSF9 LRRC36 TINCR BCAS4 PTGR2 RP1-296G17.3 PGBD5 TTC16 RP4-701O16.5
MAS1 SLC4A5 AC008132.13 RPLP0P2 HSPA4L DOCK8-AS1 ERBB2 MEFV ZDHHC8BP AP006285.1 AP006285.2 C2orf92 RP11-339B9.1 BSND KIR3DX1 C6orf132 SLC19A4P PRR19 CPT1C PKD2L2 ZNF674 FBXL8 VSTM4 GPR83 LRRC49
SYP RP11-762H8.2 EFCAB12 C5AR2 SRGAP3 CHST5 TTLL9 CAMK2B ZNF483 TMEM184A ZNF506 RGS9 CHDH DMC1 CTB-147N14.7 KCNJ6 PCDHB9 RP11-44F14.1 RP11-153F5.2 RP11-111M22.2 AC137527.2 RP11-529J17.5 FXYD6P3 RP11-17E15.1 RP11-627K11.5
IGHVII-62-1 AC005042.1 AC006499.9 AC007322.5 AC008622.1 AC008641.1 AC011380.1 AC012363.1 AC016734.1 AC018902.1 AC022210.1 AC026449.1 AC055866.1 AC069499.1 AC073130.2 AC091304.1 AC098784.1 AC104581.1 AC105009.1 AC126407.1 AL049872.1 AL138751.1 AL158839.1 AL356135.1 AP001888.1
